Dendritic cell - Lymph Node
Homo sapiens, Enrichr library HuBMAP ASCTplusB augmented 2022

Set type: marker genes of a cell type
Resource: https://hubmapconsortium.github.io/ccf-asct-reporter/

Genes (106):
IL4R, CD19, CCL22, GAPT, SPI1, DNAJC5B, CD209, TFEC, LILRB1, RASGRF1, SLC7A7, CD1C, MS4A7, LRRK2, LY86, TCF4, LILRB2, CCR6, CD22, FPR1, TLR8, TNFRSF17, STAT6, HLA-DRA, IFI30,
CD180, CD33, DTX1, CYBB, CTSS, AICDA, ICAM1, ITGAX, MPEG1, ANGPTL1, SIGLEC10, ABCB4, TLR7, ITGAM, FPR2, SERPINF1, ACSL4, PDCD1LG2, CD68, PNOC, WDFY4, FCER2, SIGLEC14, S100A12, ETS1,
PRKCB, IRF8, RNASE6, SWAP70, CD86, C5AR1, CD80, JAK3, TLR1, GBP1, TGFB1, HHEX, BTK, CD274, MS4A1, CD38, TNNI2, CSF1R, ESR1, FGL2, SYK, PAX5, CARD11, LILRB4, HLA-DOB,
CSF2RB, MEF2C, FCN1, CXCL9, CD79A, FCRLA, HCK, IRAK2, CSF3R, IL10, IL18, LYZ, PIK3CG, FGD2, PTGS1, XCR1, SLCO2B1, ZEB2, KLHL14, IL7, CD83, IGSF6, BCL11A, CD74, CD40,
RUBCNL, IL2RA, ADAMDEC1, TLR6, TCL1A, IRAK3
